Mitral Valve Disease
Homo sapiens, miEAA, HMDD precursor

microRNAs (4):
hsa-let-7c hsa-mir-17 hsa-mir-20a hsa-mir-30d
